Organism: Mus musculus
Source: TFLink, small-scale evidence

Targets (1):
- Calb2 (calbindin 2): inferred by curator [TRRUST]; PMID 29087512, 24929424

Transcription factor: Sox14 (SRY (sex determining region Y)-box 14)
